Disease: Abnormality of the thyroid gland
Species: Homo sapiens
Database: DisGeNET, all sources
UMLS: C4317107
Class: Finding

Score 0.1 to 0.3 (21):
- BIRC3 (baculoviral IAP repeat containing 3)
- CASR (calcium sensing receptor)
- COL7A1 (collagen type VII alpha 1 chain)
- FBN1 (fibrillin 1)
- IGH (immunoglobulin heavy locus)
- IL12A (interleukin 12A)
- IL12RB1 (interleukin 12 receptor subunit beta 1)
- INSR (insulin receptor)
- IRF5 (interferon regulatory factor 5)
- MEN1 (menin 1)
- POU2AF1 (POU class 2 homeobox associating factor 1)
- SPIB (Spi-B transcription factor)
- THRB (thyroid hormone receptor beta)
- BCL10 (BCL10 immune signaling adaptor)
- TNFSF15 (TNF superfamily member 15)
- RAI1 (retinoic acid induced 1)
- MALT1 (MALT1 paracaspase)
- VPS13A (vacuolar protein sorting 13 homolog A)
- TNPO3 (transportin 3)
- FOXP1 (forkhead box P1)
- MMEL1 (membrane metalloendopeptidase like 1)
